Compound: alpha-GalNAc
Species: Homo sapiens
Database: DSigDB
Evidence: text mining of abstracts

Genes named with it (128):
- TLR4 (toll like receptor 4): PMID 21787776, 23469306, 20812235, 21357722, 22615243, 24465735
- LGALS2 (galectin 2): PMID 21573150, 21712812, 24147723, 20807768, 22446589, 24846175
- SGSM3 (small G protein signaling modulator 3): PMID 23498959, 21555242, 23417562, 24260614, 24905535, 23560104
- SLC25A16 (solute carrier family 25 member 16): PMID 23554387, 20516596, 23519810, 21945787, 23299421, 21395336
- GALNT2 (polypeptide N-acetylgalactosaminyltransferase 2): PMID 22334671, 22566642, 22033505, 20837471, 20837471, 20735851
- ABCA1 (ATP binding cassette subfamily A member 1): PMID 21810245, 22461485, 19889092, 20214686, 23748776, 20525005
- ABO (ABO, alpha 1-3-N-acetylgalactosaminyltransferase and alpha 1-3-galactosyltransferase): PMID 22462000, 22187665, 22451675, 23549931, 22081605, 20236943
- CD40LG (CD40 ligand): PMID 23541584, 23332158, 20356987, 23562456, 24399973, 24055693
- FCN1 (ficolin 1): PMID 21689722, 21573188, 23184524, 23478320, 21730084, 21490156
- GCG (glucagon): PMID 20441562, 23886976, 22439875, 24742675, 20574522
- HPD (4-hydroxyphenylpyruvate dioxygenase): PMID 20208440, 19642017, 25036689, 24943313, 20801103, 24491490
- ROS1 (ROS proto-oncogene 1, receptor tyrosine kinase): PMID 20739304, 21600739, 22757958, 22142166, 21360751, 19955654
- CSN2 (casein beta): PMID 24691283, 22367944, 23064096, 22699567, 22282614, 19915107
- CROT (carnitine O-octanoyltransferase): PMID 20197105, 23665188, 24596494, 23409939, 23956199
- ERBB2 (erb-b2 receptor tyrosine kinase 2): PMID 19959226, 20017107, 24918438, 22261557, 21730084, 22181837
- ALB (albumin): PMID 24875008, 22136804, 24191871, 22545592, 19889634, 22130336
- TLR2 (toll like receptor 2): PMID 23469306, 22005585, 20812235, 21454596, 21447645, 21383982
- POFUT1 (protein O-fucosyltransferase 1): PMID 22399337, 22399337, 21464368, 21464368, 22492969
- CHST15 (carbohydrate sulfotransferase 15): PMID 23555092, 23696150, 20439988, 20439988, 23129769
- IL4 (interleukin 4): PMID 23152091, 24174970, 23287596, 23287596, 24842927, 24588081
- NLK (nemo like kinase): PMID 21807125, 24779420, 20576690, 22329777, 21169447, 20860359
- FUT8 (fucosyltransferase 8): PMID 23765673, 20466647, 23688399, 24130780, 22011814, 24619415
- CD8A (CD8 subunit alpha): PMID 20473945, 20172596, 21095257, 24680377, 20183796, 24305379
- ATP8A2 (ATPase phospholipid transporting 8A2): PMID 22051376, 23850800, 21955790, 22456903, 24816108, 23152843
- MPO (myeloperoxidase): PMID 21254968, 22705321, 19735440, 22475776, 24418313, 20688784
- MMP9 (matrix metallopeptidase 9): PMID 24399973, 21866546, 21866546, 23563846, 21834652
- CHSY3 (chondroitin sulfate synthase 3): PMID 21138417, 22952769, 22952769, 20729547, 20729547
- TBX1 (T-box transcription factor 1): PMID 24530368, 24751085, 23973492, 20359173, 21575656
- FEZF1 (FEZ family zinc finger 1): PMID 21187055, 22087475, 23920053, 20540529, 23580492, 24708664
- PRSS3 (serine protease 3): PMID 22032207, 20554800, 20203254, 24650731, 23301498, 23298168
- MMP2 (matrix metallopeptidase 2): PMID 20963502, 20963502, 20190804, 23563846, 21834652
- C1GALT1 (core 1 synthase, glycoprotein-N-acetylgalactosamine 3-beta-galactosyltransferase 1): PMID 20848033, 23536887, 21259410, 24643043, 24643043, 22492969
- ACOX2 (acyl-CoA oxidase 2): PMID 24443419, 21131434, 22079092, 22964252, 23391938, 23722656
- LTF (lactotransferrin): PMID 21802714, 22890608, 21925718, 22073376, 21055448, 22715928
- ATP1B1 (ATPase Na+/K+ transporting subunit beta 1): PMID 19852966, 20486117, 21784936, 21931677, 24112708
- NPL (N-acetylneuraminate pyruvate lyase): PMID 23850800, 23455347, 23519810, 23894821, 24817128, 22803763
- INS (insulin): PMID 20473945, 23181079, 20036558, 20016062, 20598784, 24055693
- CTSA (cathepsin A): PMID 22890904, 23060289, 20693232, 19839984, 23977005
- MGAT4B (alpha-1,3-mannosyl-glycoprotein 4-beta-N-acetylglucosaminyltransferase B): PMID 24724545, 22325877, 21233332, 22736280, 24742675
- IL13 (interleukin 13): PMID 24431189, 22331917, 24678315, 23806320, 21054166, 23357502
- IL5 (interleukin 5): PMID 22331917, 24678315, 23806320, 21039976, 20656945, 24631157
- DDR2 (discoidin domain receptor tyrosine kinase 2): PMID 24590203, 22253260, 22406903, 24574789, 24758762, 24758762
- EFEMP2 (EGF-like fibulin extracellular matrix protein 2): PMID 23507965, 23184524, 23478320, 20808847, 21315829, 21980545
- IFNG (interferon gamma): PMID 22241684, 20506284, 20506284, 21866546, 20574522
- IL12B (interleukin 12B): PMID 24293368, 23567825, 21490156, 22399010, 22523468, 24182802
- PRDX2 (peroxiredoxin 2): PMID 21982770, 23441090, 20667006, 23665188, 22212827, 22963456
- PHETA1 (PH domain containing endocytic trafficking adaptor 1): PMID 23041156, 21036334, 23064096, 21235167, 21385872, 22566642
- APOBEC3B (apolipoprotein B mRNA editing enzyme catalytic subunit 3B): PMID 24810719, 22354955, 21974967, 21974967, 22799212, 24611049
- HAVCR1 (hepatitis A virus cellular receptor 1): PMID 22575895, 20084296, 22593580, 24380021, 24152047
- LTA (lymphotoxin alpha): PMID 20203254, 24305379, 19192215, 23772835, 21443860
- IL6 (interleukin 6): PMID 23672714, 22573327, 20093129, 21910725, 21784863, 24407857
- HADHA (hydroxyacyl-CoA dehydrogenase trifunctional multienzyme complex subunit alpha): PMID 23640760, 23454545, 21900246, 22156920, 21880716, 22943525
- LYST (lysosomal trafficking regulator): PMID 20817000, 20543065, 19941967, 22634163, 23268147, 22027862
- EGFR (epidermal growth factor receptor): PMID 21203834, 23371026, 23371026, 24420266, 23072501, 22610315
- SNAI1 (snail family transcriptional repressor 1): PMID 20601108, 20053427, 22322304, 24305379, 19192215, 19800385
- ETFB (electron transfer flavoprotein subunit beta): PMID 21651894, 23096348, 22334671, 22791304, 22876975, 19936918
- LYZ (lysozyme): PMID 20149871, 23470762, 20656868, 22137737, 21501597, 24200802
- TM9SF1 (transmembrane 9 superfamily member 1): PMID 20443635, 20338056, 21057870, 23612596, 23915316, 22123080
- STX2 (syntaxin 2): PMID 23690406, 23690406, 23690406, 23690406, 20092352, 24225957
- SLC7A1 (solute carrier family 7 member 1): PMID 24366816, 24418313, 24416927, 22258643, 24103069, 21186289
- REG1A (regenerating family member 1 alpha): PMID 20377530, 20377530, 20569217, 23395820, 24753252, 24176719
- MGAT5 (alpha-1,6-mannosylglycoprotein 6-beta-N-acetylglucosaminyltransferase): PMID 23588887, 21697088, 21233332, 20359956, 24399258, 23147042
- MOGAT3 (monoacylglycerol O-acyltransferase 3): PMID 22262104, 24724545, 22427986, 22427986, 20554946, 21115490
- EXT1 (exostosin glycosyltransferase 1): PMID 20377530, 20377530, 23395820, 23395820, 23395820, 24176719
- CDH2 (cadherin 2): PMID 23727514, 22427986, 21697088, 21697088, 24619415, 24282611
- GCK (glucokinase): PMID 21984386, 20081036, 21732182, 21903203, 23173650, 20495944
- GYPE (glycophorin E (MNS blood group)): PMID 22128189, 22621930, 21088224, 21088224, 23836768
- CASP3 (caspase 3): PMID 20826211, 23612596, 23335157, 22023450, 23594311, 24244478
- MUC6 (mucin 6, oligomeric mucus/gel-forming (gene/pseudogene)): PMID 24761044, 24117499, 22997242, 22935888, 24138592, 21228366
- NAGK (N-acetylglucosamine kinase): PMID 24491547, 23341961, 22151002, 24625575, 24625575, 20142501
- RNASEH2A (ribonuclease H2 subunit A): PMID 21600739, 21600739, 23868065, 24395226, 24395226, 22278056
- OPTN (optineurin): PMID 21254968, 23478320, 23371026, 22399337, 20079826, 22493270
- GK2 (glycerol kinase 2): PMID 21984386, 22711537, 19874134, 19874134, 22276930, 22276930
- DES (desmin): PMID 22177839, 23726228, 20332081, 23748777, 23748777, 21329974
- CHIA (chitinase acidic): PMID 22178339, 20920218, 20036323, 22372468, 22194054, 23902075
- IL2 (interleukin 2): PMID 21405109, 22614871, 22614871, 22434264, 24204874, 23189185
- SOD1 (superoxide dismutase 1): PMID 23402398, 22754010, 20176017, 23213111, 22593580, 23077739
- ACKR5 (atypical chemokine receptor 5): PMID 22307328, 22615566, 24399973, 21866546, 24176719, 22733825
- NONO (non-POU domain containing octamer binding): PMID 22461485, 21862582, 24829412, 23506543, 23625921
- CHST2 (carbohydrate sulfotransferase 2): PMID 24584141, 23696150, 24799377, 23254996, 23129769
- DAG1 (dystroglycan 1): PMID 20816176, 22982027, 21347376, 20395209, 21447391
- PAGR1 (PAXIP1 associated glutamate rich protein 1): PMID 23315448, 20013352, 23019154, 21715327, 23657977
- LDHA (lactate dehydrogenase A): PMID 24970229, 24591223, 20404056, 23645588, 20016375
- IGHA1 (immunoglobulin heavy constant alpha 1): PMID 20355726, 23398317, 24131475, 24918438, 20104905, 22067045
- EMCN (endomucin): PMID 22051376, 23221698, 23850800, 22141613, 23455347, 21620696
- POTEF (POTE ankyrin domain family member F): PMID 22027862, 20663961, 24464292, 20664930, 23967288
- CXXC1 (CXXC finger protein 1): PMID 19692427, 19880513, 19880513, 22847114, 22525502, 23880267
- CD209 (CD209 molecule): PMID 20562309, 21112966, 24623090, 21540232, 24156700, 20840590
- F9 (coagulation factor IX): PMID 20886190, 20017755, 20017755, 22461485, 20467806, 20581296
- GNE (glucosamine (UDP-N-acetyl)-2-epimerase/N-acetylmannosamine kinase): PMID 22343627, 20440751, 20443635, 24264357, 21584309, 23127962
- EGF (epidermal growth factor): PMID 24041696, 21697088, 20720453, 24803430, 20018871, 23322067
- CHIT1 (chitinase 1): PMID 23452951, 24968080, 20560352, 23185612, 23359515, 23558346
- CFB (complement factor B): PMID 23555196, 22050784, 24115399, 23335426, 22322011, 19671710
- OGA (O-GlcNAcase): PMID 24866374, 23301498, 24859566, 24706800, 23765659, 22692202
- IL27 (interleukin 27): PMID 21965673, 21965673, 21095257, 22562469, 20656945, 20656945
- FUT4 (fucosyltransferase 4): PMID 21536259, 20466654, 22974465, 23788322, 23754284
- CSH1 (chorionic somatomammotropin hormone 1): PMID 22634163, 22607200, 23184524, 23064096, 23977005, 22474472
- PDC (phosducin): PMID 21931597, 21810205, 22024451, 20400539, 20458400, 21171663
- YME1L1 (YME1 like 1 ATPase): PMID 22087006, 24556951, 23221759, 24286790, 22424419
- TREH (trehalase): PMID 23445549, 23656873, 20405036, 23796434, 22587950
- CD4 (CD4 molecule): PMID 20473945, 22241684, 20335257, 21095257, 20117763, 23209314
- NDST1 (N-deacetylase and N-sulfotransferase 1): PMID 20502530, 20129923, 23696150, 24753252, 23940657, 22791291
- F3 (coagulation factor III, tissue factor): PMID 22266383, 23436287, 24180139, 24057089, 24780636, 21055448
- RPS19 (ribosomal protein S19): PMID 20053427, 19682806, 23549931, 24305379, 22608307, 19192215
- SELL (selectin L): PMID 20469932, 23254996, 20018871, 22791291, 21676168
- IRF6 (interferon regulatory factor 6): PMID 21367691, 21316039, 23454582, 23192616, 21752864, 21673808
- IL10 (interleukin 10): PMID 24174970, 21741600, 21910725, 22434264, 22562469, 20598784
- OGT (O-linked N-acetylglucosamine (GlcNAc) transferase): PMID 22808320, 21300897, 23143740, 24866374, 23259695, 22846177
- AURKB (aurora kinase B): PMID 22920561, 23242918, 20573496, 22687514, 24138592
- XPNPEP1 (X-prolyl aminopeptidase 1): PMID 21364321, 19917717, 20525005, 21198360, 24464292, 21848515
- FGF13 (fibroblast growth factor 13): PMID 20433828, 20731799, 24300213, 19806451, 20502962, 23972127
- POMGNT2 (protein O-linked mannose N-acetylglucosaminyltransferase 2 (beta 1,4-)): PMID 21700357, 24922575, 22024534, 23261778, 20384302, 21651894
- CHST11 (carbohydrate sulfotransferase 11): PMID 20807643, 20807643, 21138417, 21138417, 23129769
- JPT1 (Jupiter microtubule associated homolog 1): PMID 24803430, 24803430, 21464368, 22081605, 22492969, 22117070
- ESR2 (estrogen receptor 2): PMID 20229531, 21473047, 20808847, 19908201, 20482553, 19891730
- EPHB2 (EPH receptor B2): PMID 24420266, 21461672, 22614033, 23918927, 24282611, 19940114
- THOC1 (THO complex subunit 1): PMID 22322304, 22807013, 23549931, 24305379, 23772835, 24753252
- MUC5AC (mucin 5AC, oligomeric mucus/gel-forming): PMID 22138991, 22307328, 22042768, 23797909, 22543025, 22543025
- TNF (tumor necrosis factor): PMID 21060147, 19908201, 23332158, 24779420, 22535444, 20093129
- VIM (vimentin): PMID 22846177, 24075972, 22177839, 20332081, 20359956, 21329974
- PSMA7 (proteasome 20S subunit alpha 7): PMID 24086432, 21953046, 24152993, 20922383, 20466654, 21244065
- DECR1 (2,4-dienoyl-CoA reductase 1): PMID 22112216, 23077739, 21203445, 21360751, 23875632
- PTPRC (protein tyrosine phosphatase receptor type C): PMID 22807013, 19682806, 23363740, 23918927, 23987472, 22143985
- FN1 (fibronectin 1): PMID 23694779, 22451396, 23480960, 22767519, 19806451, 20434212
- HSPA4 (heat shock protein family A (Hsp70) member 4): PMID 23181261, 22036295, 20146544, 21209325, 21327845
- ITIH4 (inter-alpha-trypsin inhibitor heavy chain 4): PMID 20335257, 23831758, 20117763, 21472575, 21314946
- UGCG (UDP-glucose ceramide glucosyltransferase): PMID 21057214, 22238347, 24178944, 23777858, 23777858, 22492969
- POMGNT1 (protein O-linked mannose N-acetylglucosaminyltransferase 1 (beta 1,2-)): PMID 21684258, 20816176, 21460210, 21361872, 21447391, 21447391
